Organism: Xenopus tropicalis
Source: Gene Ontology annotations
Aspect: biological process
Evidence codes: IBA biological aspect of ancestor; IEA electronic annotation

Genes annotated directly (1):
- akr1d1 (aldo-keto reductase family 1, member D1): acts upstream of or within, IEA | involved in, IBA

Genes annotated directly: acts upstream of or within, IEA (11):
- srd5a2
- srd5a1 (steroid-5-alpha-reductase, alpha polypeptide 1 (3-oxo-5 alpha-steroid delta 4-dehydrogenase alpha 1))
- dhcr24 (24-dehydrocholesterol reductase)
- cyp27a1.2 (cytochrome P450 family 27 subfamily A member 1 gene 2)
- cyp27a1 (cytochrome P450 family 27 subfamily A member 1 gene 1)
- cyp27a1.3 (cytochrome P450 family 27 subfamily A member 1 gene 3)
- cyp24a1 (cytochrome P450 family 24 subfamily A member 1)
- gba2 (glucosidase, beta (bile acid) 2)
- cyp27b1 (cytochrome P450 family 27 subfamily B member 1)
- LOC100496967 (1,25-dihydroxyvitamin D(3) 24-hydroxylase, mitochondrial)
- XB1001094 (provisional ortholog of cytochrome P450 family 27 subfamily A member 1)

Genes annotated directly: involved in, IBA (12):
akr1c1, akr1c2, akr1c3, akr1c4, cyp2u1, LOC100490956, LOC100494522, LOC101733893, LOC116406435, LOC116409681, LOC734139, XB5895996

Further genes annotated to more specific terms (82):
amacr, apoa1, apoa4, apoa5, apoe, apof, arv1, cetp, ch25h, cyp11a1, cyp17a1, cyp1a1, cyp1b1, cyp1c1, cyp1d1, cyp21a2, cyp27c1, cyp2r1, cyp39a1, cyp46a1, cyp46a1.2, cyp46a1.3, cyp46a1.4, cyp46a1.6, cyp7a1,
cyp7b1, dhcr7, ebp, ebpl, faxdc2, fdft1, fdxr, gc, hmgcr, hsd11b1, hsd11b2, hsd17b1, hsd17b10, hsd17b12, hsd17b2, hsd17b7, hsd17b8, hsd3b1, hsd3b7, hsd3b7l, il17d, insig1, insig2, lbr, lcat,
lipe, LOC100490622, LOC100491569, LOC100497262, LOC100497425, LOC100498621, LOC101730739, LOC101731070, LOC116407844, LOC116412463, lss, msmo1, mvd, mvk, nsdhl, osbpl3, osbpl6, pmvk, rdh8, sc5d, sdr42e1, sdr42e2, slc27a2, slc27a3, soat1,
soat2, sqle, star, tm7sf2, tmem221, XB1000829, XB5992703

GO term: steroid metabolic process
The chemical reactions and pathways involving steroids, compounds with a 1,2,cyclopentanoperhydrophenanthrene nucleus.
Identifier: GO:0008202
Synonyms: steroid metabolism
Parent terms: is a lipid metabolic process
Child terms with annotated genes: steroid biosynthetic process (50); steroid catabolic process (8); bile acid metabolic process (9); C21-steroid hormone metabolic process (16); androgen metabolic process (4); estrogen metabolic process (8); glucocorticoid metabolic process (10); sterol metabolic process (55); vitamin D metabolic process (2)
